# LINC01315

Organism: Homo sapiens
Source: Enrichr library lncHUB lncRNA Co-Expression
Set type: genes whose expression correlates most with the named gene across public RNA-seq samples
Resource: https://amp.pharm.mssm.edu/lnchub/

Genes (100):
- PRDX5 (peroxiredoxin 5)
- APLP2 (amyloid beta precursor like protein 2)
- NPM2 (nucleophosmin/nucleoplasmin 2)
- FSCN2 (fascin actin-bundling protein 2, retinal)
- CTSB (cathepsin B)
- SPRING1 (SREBF pathway regulator in golgi 1)
- C22orf39 (chromosome 22 open reading frame 39)
- MRPL40 (mitochondrial ribosomal protein L40)
- SPMIP8 (sperm microtubule inner protein 8)
- NALF2 (NALCN channel auxiliary factor 2)
- TSHR (thyroid stimulating hormone receptor)
- GNAS (GNAS complex locus)
- ST3GAL5 (ST3 beta-galactoside alpha-2,3-sialyltransferase 5)
- RAPGEF3 (Rap guanine nucleotide exchange factor 3)
- LCN12 (lipocalin 12)
- SFTA3 (surfactant associated 3)
- PIN4 (peptidylprolyl cis/trans isomerase, NIMA-interacting 4)
- CLIC3 (CLIC family member 3)
- DRC11 (dynein regulatory complex subunit 11)
- ARMCX2 (armadillo repeat containing X-linked 2)
- SLC25A29 (solute carrier family 25 member 29)
- MXRA7 (matrix remodeling associated 7)
- SERGEF (secretion regulating guanine nucleotide exchange factor)
- GAL3ST3 (galactose-3-O-sulfotransferase 3)
- DUOX1 (dual oxidase 1)
- DBP (D-box binding PAR bZIP transcription factor)
- NDUFB2 (NADH:ubiquinone oxidoreductase subunit B2)
- KCNJ16 (potassium inwardly rectifying channel subfamily J member 16)
- DAPK2 (death associated protein kinase 2)
- RGL3 (ral guanine nucleotide dissociation stimulator like 3)
- MUC15 (mucin 15, cell surface associated)
- EPOR (erythropoietin receptor)
- TMED4 (transmembrane p24 trafficking protein 4)
- AK1 (adenylate kinase 1)
- TMEM233 (transmembrane protein 233)
- ECRG4 (ECRG4 augurin precursor)
- CPQ (carboxypeptidase Q)
- CPVL (carboxypeptidase vitellogenic like)
- WDR86 (WD repeat domain 86)
- VSTM4 (V-set and transmembrane domain containing 4)
- RSPH6A (radial spoke head 6 homolog A)
- C16orf89 (chromosome 16 open reading frame 89)
- CACNA1I (calcium voltage-gated channel subunit alpha1 I)
- SLC17A5 (solute carrier family 17 member 5)
- NKX2-1 (NK2 homeobox 1)
- HIRA (histone cell cycle regulator)
- LRRC2 (leucine rich repeat containing 2)
- CRYGN (crystallin gamma N)
- C16orf46 (chromosome 16 open reading frame 46)
- FOXE1 (forkhead box E1)
- MTCH1 (mitochondrial carrier 1)
- ISCA2 (iron-sulfur cluster assembly 2)
- SNX1 (sorting nexin 1)
- HHEX (hematopoietically expressed homeobox)
- B3GNT9 (UDP-GlcNAc:betaGal beta-1,3-N-acetylglucosaminyltransferase 9)
- RXRG (retinoid X receptor gamma)
- PPP1R21 (protein phosphatase 1 regulatory subunit 21)
- S100A5 (S100 calcium binding protein A5)
- TMEM215 (transmembrane protein 215)
- NPNT (nephronectin)
- UQCC5 (ubiquinol-cytochrome c reductase complex assembly factor 5)
- B9D1 (B9 domain containing 1)
- FRMD3 (FERM domain containing 3)
- TMEM243 (transmembrane protein 243)
- TCTN3 (tectonic family member 3)
- PBX3 (PBX homeobox 3)
- ZBED2 (zinc finger BED-type containing 2)
- TCERG1L (transcription elongation regulator 1 like)
- LPCAT2 (lysophosphatidylcholine acyltransferase 2)
- PEF1 (penta-EF-hand domain containing 1)
- TXNL1 (thioredoxin like 1)
- UBXN6 (UBX domain protein 6)
- TG (thyroglobulin)
- ENTPD1 (ectonucleoside triphosphate diphosphohydrolase 1)
- RTL4 (retrotransposon Gag like 4)
- ZFAND2B (zinc finger AN1-type containing 2B)
- PLPP3 (phospholipid phosphatase 3)
- ATP13A4 (ATPase 13A4)
- LMO3 (LIM domain only 3)
- TPMT (thiopurine S-methyltransferase)
- ABHD14A (abhydrolase domain containing 14A)
- KCNAB1 (potassium voltage-gated channel subfamily A regulatory beta subunit 1)
- SNX5 (sorting nexin 5)
- OTOS (otospiralin)
- SH3BGRL2 (SH3 domain binding glutamate rich protein like 2)
- LIPG (lipase G, endothelial type)
- S100A13 (S100 calcium binding protein A13)
- TRMT9B (tRNA methyltransferase 9B (putative))
- CC2D2B (coiled-coil and C2 domain containing 2B)
- TSTD1 (thiosulfate sulfurtransferase like domain containing 1)
- ST6GAL2 (ST6 beta-galactoside alpha-2,6-sialyltransferase 2)
- DUOXA1 (dual oxidase maturation factor 1)
- PDE8B (phosphodiesterase 8B)
- DMRT3 (doublesex and mab-3 related transcription factor 3)
- NPC2 (NPC intracellular cholesterol transporter 2)
- PAX8 (paired box 8)
- SLC4A5 (solute carrier family 4 member 5)
- MGAT4C (MGAT4 family member C)
- ERFE (erythroferrone)
- INPP5J (inositol polyphosphate-5-phosphatase J)
